Organism: Homo sapiens
Source: Enrichr library Rare Diseases GeneRIF Gene Lists
Set type: genes associated with a disease
Resource: https://www.ncbi.nlm.nih.gov/gene/about-generif

Genes (39):
- ABCC4 (ATP binding cassette subfamily C member 4 (PEL blood group))
- AP3B1 (adaptor related protein complex 3 subunit beta 1)
- AP3M1 (adaptor related protein complex 3 subunit mu 1)
- BLOC1S1 (biogenesis of lysosomal organelles complex 1 subunit 1)
- BLOC1S2 (biogenesis of lysosomal organelles complex 1 subunit 2)
- BLOC1S3 (biogenesis of lysosomal organelles complex 1 subunit 3)
- BLOC1S6 (biogenesis of lysosomal organelles complex 1 subunit 6)
- CHI3L1 (chitinase 3 like 1)
- DTNBP1 (dystrobrevin binding protein 1)
- F2RL3 (F2R like thrombin or trypsin receptor 3)
- GATA1 (GATA binding protein 1)
- GFI1B (growth factor independent 1B transcriptional repressor)
- HPS1 (HPS1 biogenesis of lysosomal organelles complex 3 subunit 1)
- HPS3 (HPS3 biogenesis of lysosomal organelles complex 2 subunit 1)
- HPS4 (HPS4 biogenesis of lysosomal organelles complex 3 subunit 2)
- HPS5 (HPS5 biogenesis of lysosomal organelles complex 2 subunit 2)
- HPS6 (HPS6 biogenesis of lysosomal organelles complex 2 subunit 3)
- INHBA (inhibin subunit beta A)
- KXD1 (KxDL motif containing 1)
- LGALS3 (galectin 3)
- MAP1LC3B (microtubule associated protein 1 light chain 3 beta)
- NFE2 (nuclear factor, erythroid 2)
- NR4A3 (nuclear receptor subfamily 4 group A member 3)
- OCA2 (OCA2 melanosomal transmembrane protein)
- PI4K2A (phosphatidylinositol 4-kinase type 2 alpha)
- RAB27A (RAB27A, member RAS oncogene family)
- RAB27B (RAB27B, member RAS oncogene family)
- RAB32 (RAB32, member RAS oncogene family)
- RAB38 (RAB38, member RAS oncogene family)
- RAB9A (RAB9A, member RAS oncogene family)
- RUNX1 (RUNX family transcription factor 1)
- SLC24A5 (solute carrier family 24 member 5)
- SLC45A2 (solute carrier family 45 member 2)
- TFF1 (trefoil factor 1)
- TREML1 (triggering receptor expressed on myeloid cells like 1)
- TYR (tyrosinase)
- TYRP1 (tyrosinase related protein 1)
- UNC13D (unc-13 homolog D)
- VPS33A (VPS33A core subunit of CORVET and HOPS complexes)

Gene set: Platelet storage pool deficiency
